retina layer
Mus musculus, Alliance of Genome Resources curated wild-type expression

Identifier: EMAPA:35742
Parent terms: part of neural retina
Child terms with annotated genes: retina nerve fiber layer (35); retina nuclear layer (1442); photoreceptor layer (119); retina ganglion cell layer (490); retina inner plexiform layer (118); retina outer plexiform layer (92)
Aspect: anatomical structure
Further genes annotated only to more specific terms: 1140

Genes expressed here (472):
- Srgap3: (TS28, RNA in situ) PMID:15226823
- Fgf9: (TS24, RNA in situ) PMID:10474167
- Opn4: (TS24, RNA in situ) PMID:31786787
- Adam17: (TS24, immunohistochemistry) PMID:27224017
- Gfap: (TS28, immunohistochemistry) PMID:22222602; (TS28, immunohistochemistry) PMID:21576358; 1 more
- Marcksl1: (TS28, RNA in situ) PMID:15226823
- Rnf187: (TS28, RNA in situ) PMID:15226823
- BC023719: (TS28, RNA in situ) PMID:15226823
- Ndrg4: (TS28, RNA in situ) PMID:15226823
- Nr1d1: (TS26, immunohistochemistry) PMID:21408158
- D130079A08Rik: (TS23, RNA in situ) PMID:31286854
- Slc17a7: (TS28, RNA in situ) PMID:15226823
- Klf13: (TS28, RNA in situ) PMID:15226823
- Ulk1: (TS28, RNA in situ) PMID:15226823
- Efna5: (TS24, immunohistochemistry) PMID:20738842
- Pou4f2 (POU domain, class 4, transcription factor 2): (TS23, RNA in situ) PMID:31286854; (TS23, immunohistochemistry) PMID:27532212; 4 more
- Zic3: (TS28, RNA in situ) PMID:15226823
- Myt1l: (TS23, RNA in situ) PMID:24214099; (TS23, RNA in situ) PMID:9130664
- Hspa8 (heat shock protein family A (Hsp70) member 8): (TS26, RNA in situ) PMID:8974842
- Phyhipl (phytanoyl-CoA hydroxylase interacting protein-like): (TS28, RNA in situ) PMID:15226823
- Itga4: (TS28, immunohistochemistry) PMID:22407321; (TS28, RNA in situ) PMID:22407321
- St18: (TS23, RNA in situ) PMID:24214099
- Smarcd1: (TS28, RNA in situ) PMID:15226823
- Prkd3: (TS28, RNA in situ) PMID:15226823
- Iglon5: (TS24, RNA in situ) PMID:34599206
- Neo1: (TS27, RNA in situ) PMID:17942375
- Sema4g: (TS28, RNA in situ) PMID:15226823
- Mllt11: (TS24, knock-in reporter) PMID:36131367
- Sorcs2: (TS28, RNA in situ) PMID:15226823
- Tmem86a: (TS28, RNA in situ) PMID:15226823
- Atp2b3: (TS26, RNA in situ) PMID:10434059
- Cdc42: (TS28, immunohistochemistry) PMID:17653061; (TS22, immunohistochemistry) PMID:17653061; 2 more
- Lgi3: (TS28, RNA in situ) PMID:15226823
- Pcdhb16: (TS28, immunohistochemistry) PMID:18279309
- Pnn: (TS27, immunohistochemistry) PMID:16427813; (TS28, immunohistochemistry) PMID:16427813
- Usp2 (ubiquitin specific peptidase 2): (TS28, RNA in situ) PMID:15226823
- Ccdc136: (TS27, RNA in situ) PMID:26965927; (TS24, RNA in situ) PMID:26965927; 1 more
- Srebf2: (TS28, RNA in situ) PMID:15226823
- Ssbp4: (TS28, RNA in situ) PMID:15226823
- Lmo4: (TS28, RNA in situ) PMID:15226823
- Scaper: (TS28, immunohistochemistry) PMID:28794130
- Shtn1: (TS28, immunohistochemistry) PMID:38935030
- Gpsm2: (TS22, RNA in situ) PMID:26755700; (TS24, RNA in situ) PMID:26755700; 1 more
- Pip4k2c: (TS28, RNA in situ) PMID:15226823
- Fam163a: (TS28, RNA in situ) PMID:22407321
- Zfp385b: (TS28, RNA in situ) PMID:15226823
- Mtus2: (TS28, RNA in situ) PMID:15226823
- Neurod1: (TS22, RNA in situ) PMID:18199774; (TS25, RNA in situ) PMID:11861467; 3 more
- Ostc: (TS28, RNA in situ) PMID:15226823
- Hey1: (TS23, RNA in situ) PMID:24148613
- Zic2 (zinc finger protein of the cerebellum 2): (TS23, RNA in situ) PMID:30745429
- Dbp (D site albumin promoter binding protein): (TS28, RNA in situ) PMID:15226823
- Ppp2r5c: (TS28, RNA in situ) PMID:15226823
- Bmp6: (TS23, immunohistochemistry) PMID:8421061
- Hsp90aa1: (TS26, RNA in situ) PMID:8974842
- Gnao1: (TS28, RNA in situ) PMID:15226823
- Rb1: (TS23, RNA in situ) PMID:15939381
- Chka: (TS28, RNA in situ) PMID:15226823
- Pappa: (TS28, RNA in situ) PMID:22407321
- Nhlh2: (TS24, knock-in reporter) PMID:17004922; (TS23, RNA in situ) PMID:24148613; 2 more
- Apc2: (TS27, RNA in situ) PMID:15018807; (TS28, RNA in situ) PMID:15018807
- Dpysl5: (TS25, RNA in situ) PMID:10956643
- Mmp17: (TS28, immunohistochemistry) PMID:22407321; (TS28, RNA in situ) PMID:22407321
- Impg2: (TS28, immunohistochemistry) PMID:12589770
- Dohh: (TS28, RNA in situ) PMID:15226823
- Prkci: (TS28, RNA in situ) PMID:15226823
- Sort1: (TS23, immunohistochemistry) PMID:19407813
- AA189760: (TS28, RNA in situ) PMID:15226823
- Plk1: (TS28, RNA in situ) PMID:15226823
- Mycn: (TS23, knock-in reporter) PMID:24397388
- Ube2k: (TS28, RNA in situ) PMID:15226823
- Hdac1: (TS28, immunohistochemistry) PMID:30179675; (TS24, immunohistochemistry) PMID:30179675
- Ccna2: (TS27, immunohistochemistry) PMID:18265020
- Zfp57: (TS28, RNA in situ) PMID:15226823
- Tlcd3b: (TS28, RNA in situ) PMID:15226823
- Stmn1: (TS28, RNA in situ) PMID:15226823
- Gabbr1: (TS28, RNA in situ) PMID:15226823
- Igsf8: (TS28, RNA in situ) PMID:15226823
- Neurod4: (TS27, RNA in situ) PMID:11861467; (TS23, RNA in situ) PMID:24148613; 1 more
- Hmgn2: (TS28, RNA in situ) PMID:15226823
- H3f3b: (TS28, RNA in situ) PMID:15226823
- Ctbp2: (TS28, immunohistochemistry) PMID:23341629
- Klf16: (TS23, immunohistochemistry) PMID:27402841
- Rnf20: (TS28, RNA in situ) PMID:15226823
- Hdac8: (TS24, immunohistochemistry) PMID:30179675
- Fam135a: (TS28, RNA in situ) PMID:15226823
- Phc1: (TS28, RNA in situ) PMID:15226823
- Kcna5: (TS27, RNA in situ) PMID:17444492
- Samd14 (sterile alpha motif domain containing 14): (TS28, RNA in situ) PMID:15226823
- Robo2: (TS25, RNA in situ) PMID:10864955; (TS23, RNA in situ) PMID:10864955; 2 more
- Rhoa: (TS22, immunohistochemistry) PMID:17653061; (TS28, immunohistochemistry) PMID:17653061; 2 more
- Ebf1: (TS28, RNA in situ) PMID:15226823; (TS27, RNA in situ) PMID:17444492
- Mtus1: (TS28, RNA in situ) PMID:15226823
- Atp1b1: (TS27, RNA in situ) PMID:17444492
- Scp2: (TS28, RNA in situ) PMID:15226823
- Slc6a1: (TS28, RNA in situ) PMID:15226823
- Ppil1 (peptidylprolyl isomerase (cyclophilin)-like 1): (TS28, RNA in situ) PMID:15226823
- Megf9: (TS28, immunohistochemistry) PMID:16981854
- Tac1: (TS28, RNA in situ) PMID:15226823
- Hmgn3 (high mobility group nucleosomal binding domain 3): (TS28, immunohistochemistry) PMID:18502697
- Prkca: (TS28, RNA in situ) PMID:15226823
- Cacna1d: (TS24, RNA in situ) PMID:19959638; (TS26, RNA in situ) PMID:19959638
- Col16a1: (TS28, RNA in situ) PMID:15226823
- Trim35: (TS28, RNA in situ) PMID:15226823
- Tapt1: (TS28, RNA in situ) PMID:15226823
- Spp1: (TS23, immunohistochemistry) PMID:12837626
- Opa3: (TS28, immunohistochemistry) PMID:21613372
- Hsdl1: (TS28, RNA in situ) PMID:15226823
- Stmp1: (TS27, RNA in situ) PMID:36368158; (TS28, RNA in situ) PMID:36368158
- Zmat4: (TS28, RNA in situ) PMID:15226823
- Gphn: (TS28, RNA in situ) PMID:15226823
- Acot7: (TS28, RNA in situ) PMID:15226823
- Nes: (TS23, immunohistochemistry) PMID:19544586; (TS22, immunohistochemistry) PMID:19544586; 1 more
- Slc18a3: (TS27, immunohistochemistry) PMID:22407321
- Nr6a1: (TS28, RNA in situ) PMID:15226823
- Psmd11: (TS28, RNA in situ) PMID:15226823
- Sparcl1: (TS28, RNA in situ) PMID:15226823
- Ncald: (TS28, RNA in situ) PMID:15226823
- Naa20 (N(alpha)-acetyltransferase 20, NatB catalytic subunit): (TS28, RNA in situ) PMID:15226823
- Cerkl: (TS28, immunohistochemistry) PMID:23142158
- Meis2: (TS28, RNA in situ) PMID:17444492
- Casp3: (TS25, immunohistochemistry) PMID:33742727
- Snap25: (TS28, RNA in situ) PMID:15226823
- Rere: (TS25, immunohistochemistry) PMID:33742727; (TS23, immunohistochemistry) PMID:33742727
- Egfl7: (TS28, RNA in situ) PMID:15226823
- Nefm: (TS27, immunohistochemistry) PMID:18265020; (TS27, RNA in situ) PMID:17444492; 2 more
- Dynlt1b: (TS28, RNA in situ) PMID:15226823
- Opa1: (TS27, immunohistochemistry) PMID:15161824
- Lhx6: (TS28, RNA in situ) PMID:24333658; (TS25, RNA in situ) PMID:24333658
- Prrc2b: (TS28, RNA in situ) PMID:15226823
- Hcar1: (TS28, immunohistochemistry) PMID:34208876; (TS24, immunohistochemistry) PMID:34208876
- Unc119: (TS28, RNA in situ) PMID:15226823
- Plpp2: (TS28, RNA in situ) PMID:15226823
- Got2: (TS28, RNA in situ) PMID:15226823
- Sorcs1: (TS28, RNA in situ) PMID:11201086
- Crebzf (CREB/ATF bZIP transcription factor): (TS28, RNA in situ) PMID:15226823
- B930036G03Rik: (TS28, RNA in situ) PMID:15226823
- Cadps: (TS28, RNA in situ) PMID:15226823
- Hsp90ab1: (TS28, RNA in situ) PMID:15226823; (TS26, RNA in situ) PMID:8974842
- Hes5: (TS23, RNA in situ) PMID:24148613; (TS28, RNA in situ) PMID:24148613
- Ddc: (TS28, RNA in situ) PMID:15226823
- Pcsk4: (TS28, RNA in situ) PMID:15226823
- Smug1: (TS28, RNA in situ) PMID:15226823
- Rnu11: (TS28, RNA in situ) PMID:25492806; (TS26, RNA in situ) PMID:25492806; 1 more
- Hmgb1 (high mobility group box 1): (TS28, RNA in situ) PMID:15226823
- Nrl: (TS28, RNA in situ) PMID:15226823
- Xab2: (TS28, RNA in situ) PMID:15226823
- Atoh7: (TS23, RNA in situ) PMID:24148613; (TS25, RNA in situ) PMID:11861467; 2 more
- Usp12: (TS28, RNA in situ) PMID:15226823
- Dach1: (TS24, RNA in situ) PMID:10502109
- Syp: (TS22, immunohistochemistry) PMID:19544586; (TS23, immunohistochemistry) PMID:19544586; 2 more
- Gng5: (TS28, RNA in situ) PMID:15226823
- Samd11: (TS27, RNA in situ) PMID:16539743
- Hdac3: (TS24, immunohistochemistry) PMID:30179675
- Epc1: (TS28, RNA in situ) PMID:15226823
- Dlx1: (TS23, RNA in situ) PMID:24148613; (TS28, RNA in situ) PMID:21875655
- Mxd3: (TS28, RNA in situ) PMID:15226823
- Nrip3: (TS28, RNA in situ) PMID:22407321
- Clip3: (TS28, RNA in situ) PMID:15226823
- Nmnat1: (TS25, RNA in situ) PMID:30166529
- Opn1sw: (TS26, immunohistochemistry) PMID:17341594; (TS26, immunohistochemistry) PMID:18199774
- Atp6v1b2: (TS28, RNA in situ) PMID:15226823
- Sez6l2: (TS28, RNA in situ) PMID:15226823
- Sdc2: (TS28, RNA in situ) PMID:22407321; (TS28, immunohistochemistry) PMID:22407321
- Socs1: (TS25, RNA in situ) PMID:10867663; (TS22, RNA in situ) PMID:10867663
- Poldip3: (TS28, RNA in situ) PMID:15226823
- Rbpms: (TS24, immunohistochemistry) PMID:36131367
- Bbs2 (Bardet-Biedl syndrome 2): (TS28, RNA in situ) PMID:15226823
- Ptprz1: (TS23, immunohistochemistry) PMID:15283989; (TS26, immunohistochemistry) PMID:17722031; 1 more
- Nradd: (TS23, immunohistochemistry) PMID:19407813
- Adam10: (TS24, immunohistochemistry) PMID:27224017
- Npy: (TS28, RNA in situ) PMID:15226823
- Tceal3: (TS28, RNA in situ) PMID:15226823
- Arr3: (TS23, immunohistochemistry) PMID:28288836
- Rtn1: (TS28, RNA in situ) PMID:15226823
- Zfp385a: (TS28, RNA in situ) PMID:15226823
- Zfhx3: (TS27, RNA in situ) PMID:17444492
- Nefl: (TS27, RNA in situ) PMID:17444492
- Eva1c: (TS25, immunohistochemistry) PMID:24040182
- Stx1a: (TS24, immunohistochemistry) PMID:31609468; (TS24, immunohistochemistry) PMID:22411557; 3 more
- Kif15: (TS28, RNA in situ) PMID:15226823
- Cdc42ep4: (TS28, RNA in situ) PMID:15226823
- Fgf15: (TS27, RNA in situ) PMID:15465490; (TS28, RNA in situ) PMID:15465490
- Galnt15: (TS28, RNA in situ) PMID:22407321
- Vipas39: (TS28, RNA in situ) PMID:15226823
- Myt1: (TS23, RNA in situ) PMID:24214099
- Trp53rkb: (TS28, RNA in situ) PMID:15226823
- Tfdp1: (TS28, RNA in situ) PMID:9376316
- D930028M14Rik: (TS27, RNA in situ) PMID:17444492
- Plk5: (TS28, RNA in situ) PMID:15226823
- Mbnl2: (TS28, RNA in situ) PMID:15226823
- Lrig2: (TS28, RNA in situ) PMID:15226823
- Gm14290: (TS28, RNA in situ) PMID:15226823
- Carf: (TS28, RNA in situ) PMID:15226823
- Lsamp: (TS24, RNA in situ) PMID:34599206
- Prickle1: (TS28, RNA in situ) PMID:23420014; (TS24, RNA in situ) PMID:23420014; 2 more
- Cplx1: (TS28, RNA in situ) PMID:15226823
- Tbx20: (TS23, RNA in situ) PMID:18358469
- Dll1 (delta like canonical Notch ligand 1): (TS23, RNA in situ) PMID:24148613
- Onecut1: (TS25, RNA in situ) PMID:9441665; (TS28, immunohistochemistry) PMID:21830221; 1 more
- Ccar2: (TS28, RNA in situ) PMID:15226823
- Anp32e: (TS28, RNA in situ) PMID:15226823
- Opn1mw: (TS28, immunohistochemistry) PMID:26876013
- Nnat: (TS28, RNA in situ) PMID:15226823
- Lamp5: (TS28, RNA in situ) PMID:15226823
- Gba2: (TS28, RNA in situ) PMID:15226823
- Ccni: (TS28, RNA in situ) PMID:15226823
- Pcna: (TS27, immunohistochemistry) PMID:18265020
- Dcx: (TS26, immunohistochemistry) PMID:36131367
- Zfp629: (TS28, RNA in situ) PMID:15226823
- Mir124-2hg: (TS28, RNA in situ) PMID:15226823
- Lpin2: (TS28, RNA in situ) PMID:15226823
- Hnrnpul2: (TS28, RNA in situ) PMID:15226823
- Rgmb: (TS27, RNA in situ) PMID:17942375
- Stard10: (TS28, RNA in situ) PMID:15226823
- Rnu4atac: (TS26, RNA in situ) PMID:25492806; (TS28, RNA in situ) PMID:25492806; 1 more
- Kcnj14: (TS28, RNA in situ) PMID:15226823
- Uxt: (TS28, RNA in situ) PMID:15226823
- Islr2: (TS28, RNA in situ) PMID:22407321; (TS28, RNA in situ) PMID:15226823
- Id2: (TS25, RNA in situ) PMID:40398096
- Gmfb: (TS28, RNA in situ) PMID:15226823
- Shisal1: (TS28, RNA in situ) PMID:15226823
- Polr3k: (TS28, RNA in situ) PMID:15226823
- Camk2d: (TS28, RNA in situ) PMID:15226823
- Fgf12: (TS27, RNA in situ) PMID:17444492
- Dixdc1 (DIX domain containing 1): (TS28, RNA in situ) PMID:15226823
- Fgf10: (TS25, RNA in situ) PMID:19407009
- Ttyh2: (TS28, RNA in situ) PMID:15226823
- Bcl2: (TS24, immunohistochemistry) PMID:9009190
- Lhx9: (TS23, RNA in situ) PMID:24333658; (TS28, RNA in situ) PMID:24333658; 1 more
- Nhlh1: (TS24, knock-in reporter) PMID:17004922
- Dpysl3 (dihydropyrimidinase-like 3): (TS25, RNA in situ) PMID:10956643; (TS28, RNA in situ) PMID:15226823
- Dkk3: (TS28, RNA in situ) PMID:10570958
- Vipr2: (TS28, RNA in situ) PMID:15226823
- Elavl3: (TS23, immunohistochemistry) PMID:19544586; (TS28, immunohistochemistry) PMID:18816825; 1 more
- Meg3: (TS28, RNA in situ) PMID:15226823
- Mocs3: (TS28, RNA in situ) PMID:15226823
- Akt1: (TS28, immunohistochemistry) PMID:21576358
- Cygb: (TS28, RNA in situ) PMID:15226823
- Crocc: (TS28, RNA in situ) PMID:15226823
- Bsg: (TS23, immunohistochemistry) PMID:15037112
- Map2: (TS28, RNA in situ) PMID:15226823
- Chat: (TS28, immunohistochemistry) PMID:22407321; (TS28, immunohistochemistry) PMID:26647347
- Mknk2: (TS28, RNA in situ) PMID:15226823
- Ackr1: (TS28, RNA in situ) PMID:15226823
- Slc6a6: (TS28, RNA in situ) PMID:15226823
- Letmd1: (TS28, RNA in situ) PMID:15226823
- Crmp1: (TS28, RNA in situ) PMID:17444492
- Dtna: (TS28, RNA in situ) PMID:15226823
- Ndn: (TS28, RNA in situ) PMID:15226823
- Syndig1l: (TS28, RNA in situ) PMID:22407321
- Rgma: (TS27, RNA in situ) PMID:17942375
- Amelx (amelogenin, X-linked): (TS24, immunohistochemistry) PMID:19097165
- Mpc1 (mitochondrial pyruvate carrier 1): (TS28, RNA in situ) PMID:15226823
- Cdhr1: (TS28, RNA in situ) PMID:15226823
- Sema7a: (TS28, RNA in situ) PMID:22407321
- Cdh11: (TS28, RNA in situ) PMID:15226823
- Rnu6atac: (TS28, RNA in situ) PMID:25492806; (TS26, RNA in situ) PMID:25492806; 2 more
- Slc6a11: (TS28, RNA in situ) PMID:15226823
- Mcm6: (TS27, immunohistochemistry) PMID:18265020; (TS28, immunohistochemistry) PMID:18265020
- Ubash3b: (TS28, RNA in situ) PMID:15226823
- Has2 (hyaluronan synthase 2): (TS28, RNA in situ) PMID:22407321
- Nell2: (TS23, RNA in situ) PMID:30745429
- A030001O10Rik: (TS28, RNA in situ) PMID:15226823
- Chrnb3: (TS28, RNA in situ) PMID:15226823
- Npdc1: (TS28, RNA in situ) PMID:15226823
- Jag2: (TS23, RNA in situ) PMID:24148613
- Agrn: (TS28, RNA in situ) PMID:15226823
- Cited4: (TS28, RNA in situ) PMID:15226823
- Gfi1: (TS23, RNA in situ) PMID:14623245; (TS25, RNA in situ) PMID:14623245
- Mpdu1 (mannose-P-dolichol utilization defect 1): (TS28, RNA in situ) PMID:15226823
- Cacnb2: (TS28, RNA in situ) PMID:15226823
- Rnf7 (ring finger protein 7): (TS28, RNA in situ) PMID:29361558
- Celf3: (TS28, RNA in situ) PMID:15226823
- Atat1: (TS28, RNA in situ) PMID:15226823
- Slit2: (TS25, RNA in situ) PMID:10864955; (TS23, RNA in situ) PMID:10864955
- Dpysl4: (TS28, RNA in situ) PMID:15226823
- Mtcl3: (TS28, RNA in situ) PMID:15226823
- Taok2 (TAO kinase 2): (TS28, RNA in situ) PMID:15226823
- Olig2: (TS23, RNA in situ) PMID:24148613
- Vcan: (TS28, RNA in situ) PMID:22407321
- Sox11: (TS28, RNA in situ) PMID:15226823
- Abca2: (TS28, RNA in situ) PMID:15226823
- Crnde: (TS27, RNA in situ) PMID:17444492
- Vsx2 (visual system homeobox 2): (TS23, RNA in situ) PMID:24148613; (TS28, immunohistochemistry) PMID:21576358; 2 more
- Sez6: (TS28, RNA in situ) PMID:15226823
- Insl5: (TS28, RNA in situ) PMID:15226823
- Twsg1: (TS28, RNA in situ) PMID:15226823
- Mms19: (TS28, RNA in situ) PMID:15226823
- Ldb1: (TS27, RNA in situ) PMID:29650591
- Ccnb1: (TS27, immunohistochemistry) PMID:18265020
- Ybx3: (TS28, RNA in situ) PMID:15226823
- B4galt7: (TS28, RNA in situ) PMID:15226823
- A830039N20Rik (RIKEN cDNA A830039N20 gene): (TS28, RNA in situ) PMID:15226823
- Hes6 (hairy and enhancer of split 6): (TS27, RNA in situ) PMID:10851137
- Tfap2c: (TS23, immunohistochemistry) PMID:22411557
- Pappa2: (TS28, RNA in situ) PMID:22407321
- Col2a1: (TS24, RNA in situ) PMID:9112989
- Robo1: (TS21, RNA in situ) PMID:10864954; (TS28, RNA in situ) PMID:15226823; 3 more
- Chgb: (TS28, RNA in situ) PMID:15226823
- Kpnb1: (TS28, RNA in situ) PMID:15226823
- Sox2: (TS24, immunohistochemistry) PMID:30179675; (TS26, immunohistochemistry) PMID:36131367; 1 more
- Dclk1: (TS28, RNA in situ) PMID:15226823
- Lrrn3: (TS23, RNA in situ) PMID:14643680
- Socs2: (TS25, RNA in situ) PMID:10867663; (TS22, RNA in situ) PMID:10867663
- Syt1: (TS28, RNA in situ) PMID:15226823
- Diras2: (TS28, RNA in situ) PMID:15226823
- Mast2: (TS28, RNA in situ) PMID:15226823
- Ece1: (TS28, RNA in situ) PMID:15226823
- Cplx2: (TS28, RNA in situ) PMID:15226823
- Rlim: (TS27, RNA in situ) PMID:29650591; (TS28, RNA in situ) PMID:29650591
- Sall3: (TS28, RNA in situ) PMID:15226823
- Ms4a3: (TS23, immunohistochemistry) PMID:15704002
- Prpf3: (TS28, RNA in situ) PMID:21283520
- Maf1: (TS28, RNA in situ) PMID:15226823
- Crx: (TS23, RNA in situ) PMID:24148613
- Thbs3: (TS26, immunohistochemistry) PMID:8288588
- Calb2: (TS27, immunohistochemistry) PMID:18265020
- Bsn: (TS28, RNA in situ) PMID:15226823
- Rora: (TS25, immunohistochemistry) PMID:19014374
- Ret (ret proto-oncogene): (TS28, RNA in situ) PMID:8306871
- Rpl15 (ribosomal protein L15): (TS28, RNA in situ) PMID:15226823
- Adipor2: (TS28, RNA in situ) PMID:15226823
- Lamc1: (TS28, immunohistochemistry) PMID:17462874
- Onecut2: (TS28, immunohistochemistry) PMID:21830221; (TS27, immunohistochemistry) PMID:21830221
- Ccnd1: (TS27, immunohistochemistry) PMID:18265020
- Id1: (TS25, RNA in situ) PMID:40398096
- Hmgb2: (TS28, RNA in situ) PMID:15226823
- Col25a1 (collagen, type XXV, alpha 1): (TS28, RNA in situ) PMID:22407321
- Kcnv2: (TS28, RNA in situ) PMID:15226823
- Id3: (TS25, RNA in situ) PMID:40398096
- Serinc5: (TS28, RNA in situ) PMID:15226823
- mt-Co3: (TS28, RNA in situ) PMID:15226823
- Atp1b2: (TS28, RNA in situ) PMID:15226823
- Notch1: (TS23, RNA in situ) PMID:24148613
- Tgfb3: (TS28, RNA in situ) PMID:22407321
- Slc32a1 (solute carrier family 32 (GABA vesicular transporter), member 1): (TS28, RNA in situ) PMID:15226823
- Snrk: (TS28, RNA in situ) PMID:15226823
- Fzd2: (TS28, RNA in situ) PMID:15226823
- Tlcd2: (TS28, RNA in situ) PMID:15226823
- Hmgn1: (TS28, immunohistochemistry) PMID:18502697
- Kit: (TS28, RNA in situ) PMID:15226823
- Hes1: (TS23, RNA in situ) PMID:24148613; (TS28, RNA in situ) PMID:24148613
- Isl2: (TS25, immunohistochemistry) PMID:10864955
- Stx1b: (TS24, immunohistochemistry) PMID:31609468
- Akr1b1: (TS28, RNA in situ) PMID:15226823
- Dusp5: (TS28, RNA in situ) PMID:15226823
- Ascl1: (TS23, RNA in situ) PMID:24148613
- Nr2f6: (TS28, RNA in situ) PMID:15226823
- Sncb: (TS28, RNA in situ) PMID:15226823
- Gap43: (TS28, RNA in situ) PMID:17444492; (TS27, RNA in situ) PMID:17444492; 1 more
- Srpk2: (TS28, RNA in situ) PMID:15226823
- Gm2a (GM2 ganglioside activator protein): (TS28, RNA in situ) PMID:15226823
- Fgf21 (fibroblast growth factor 21): (TS28, RNA in situ) PMID:15465490
- Nr2e3: (TS26, immunohistochemistry) PMID:21408158
- Pou4f1: (TS23, RNA in situ) PMID:31286854; (TS24, immunohistochemistry) PMID:27532212; 2 more
- Lamtor4: (TS28, RNA in situ) PMID:15226823
- Ntm: (TS24, RNA in situ) PMID:34599206
- Tubb3: (TS23, immunohistochemistry) PMID:19544586; (TS28, immunohistochemistry) PMID:19544586; 3 more
- Ypel5 (yippee like 5): (TS28, RNA in situ) PMID:15226823
- Mbtd1: (TS28, RNA in situ) PMID:15226823
- Dbn1: (TS24, immunohistochemistry) PMID:31609468
- Rho: (TS28, immunohistochemistry) PMID:26876013
- Plch1: (TS28, RNA in situ) PMID:15226823
- Adamts10: (TS24, knock-in reporter) PMID:30201140
- Nrn1l: (TS28, RNA in situ) PMID:15226823
- Ndrg1: (TS28, RNA in situ) PMID:15226823
- Suz12: (TS28, RNA in situ) PMID:15226823
- Scarb2: (TS28, RNA in situ) PMID:15226823
- Bin1: (TS28, RNA in situ) PMID:15226823
- Robo3: (TS28, RNA in situ) PMID:15226823
- Pax6 (paired box 6): (TS28, RNA in situ) PMID:15226823; (TS23, RNA in situ) PMID:24148613; 2 more
- Arl6ip1: (TS28, RNA in situ) PMID:15226823
- Dusp26: (TS28, RNA in situ) PMID:15226823
- Stk25: (TS28, RNA in situ) PMID:15226823
- Pde4dip: (TS28, RNA in situ) PMID:15226823
- Nrf1 (nuclear respiratory factor 1): (TS21, knock-in reporter) PMID:30333037; (TS21, immunohistochemistry) PMID:30333037
- Hdac2 (histone deacetylase 2): (TS28, RNA in situ) PMID:15226823
- Adipor1 (adiponectin receptor 1): (TS28, RNA in situ) PMID:15226823
- Thrb: (TS26, immunohistochemistry) PMID:17341594; (TS26, immunohistochemistry) PMID:18199774; 1 more
- Lhx4: (TS28, RNA in situ) PMID:15226823
- Igsf21: (TS28, RNA in situ) PMID:15226823
- Scg2 (secretogranin II): (TS28, RNA in situ) PMID:15226823
- Lhx2: (TS23, RNA in situ) PMID:24148613; (TS27, RNA in situ) PMID:24148613
- Gba1: (TS27, RNA in situ) PMID:11749048
- Nudt18: (TS28, RNA in situ) PMID:15226823
- Dpm3: (TS28, RNA in situ) PMID:15226823
- Smim48: (TS28, RNA in situ) PMID:15226823
- Dlx2: (TS28, RNA in situ) PMID:21875655
- Slc25a19: (TS28, RNA in situ) PMID:15226823
- Ip6k2: (TS28, RNA in situ) PMID:15226823
- Pcdh11x: (TS23, RNA in situ) PMID:15905963
- Pank3: (TS28, RNA in situ) PMID:15226823
- Nme1: (TS26, RNA in situ) PMID:10452942
- Glis2: (TS28, RNA in situ) PMID:15226823
- Ptprm: (TS26, RNA in situ) PMID:9510027
- Lamb1: (TS26, RNA in situ) PMID:1725162
- Slit1: (TS23, RNA in situ) PMID:10864955; (TS25, RNA in situ) PMID:10864955; 1 more
- Tmem59l: (TS28, RNA in situ) PMID:15226823
- Gpsm1: (TS27, RNA in situ) PMID:26755700; (TS24, RNA in situ) PMID:26755700; 1 more
- Kcne2: (TS28, RNA in situ) PMID:15226823
- Adamts18: (TS27, RNA in situ) PMID:27638769
- Fgf3: (TS28, RNA in situ) PMID:15226823
- Foxn4: (TS27, RNA in situ) PMID:11520680
- Rnu12: (TS24, RNA in situ) PMID:25492806; (TS28, RNA in situ) PMID:25492806; 1 more
- Tmem59: (TS28, RNA in situ) PMID:15226823
- Kmt2a: (TS28, RNA in situ) PMID:15226823
- Cacng4: (TS28, RNA in situ) PMID:15226823
- Rac1: (TS22, immunohistochemistry) PMID:17653061; (TS25, immunohistochemistry) PMID:17653061; 1 more
- Nedd4: (TS28, RNA in situ) PMID:15226823
- Brsk2 (BR serine/threonine kinase 2): (TS28, RNA in situ) PMID:15226823
- Pcid2: (TS28, RNA in situ) PMID:15226823
- Mab21l1 (mab-21-like 1): (TS28, RNA in situ) PMID:15226823
- Tmem94 (transmembrane protein 94): (TS28, RNA in situ) PMID:15226823
- Zfhx4 (zinc finger homeodomain 4): (TS28, RNA in situ) PMID:15226823
- Septin5: (TS28, RNA in situ) PMID:15226823
- Ncan: (TS23, immunohistochemistry) PMID:15283989
- Elavl4: (TS22, immunohistochemistry) PMID:19544586; (TS28, immunohistochemistry) PMID:18816825; 1 more
- Pnisr (PNN interacting serine/arginine-rich): (TS28, RNA in situ) PMID:15226823
- Nsdhl: (TS23, immunohistochemistry) PMID:19631568
- A930036K24Rik (RIKEN cDNA A930036K24 gene): (TS28, RNA in situ) PMID:15226823
- Bhlhe22: (TS28, RNA in situ) PMID:15226823; (TS23, RNA in situ) PMID:24148613
- Ebf3: (TS27, RNA in situ) PMID:17444492
- Glul: (TS28, immunohistochemistry) PMID:21576358; (TS28, immunohistochemistry) PMID:22222602
- Neurog2: (TS23, RNA in situ) PMID:24148613
- Tfap2b: (TS23, RNA in situ) PMID:31638440
- Sv2b (synaptic vesicle glycoprotein 2b): (TS28, RNA in situ) PMID:15226823
- Lrp8: (TS28, RNA in situ) PMID:15226823
- Irx6: (TS24, knock-in reporter) PMID:23172916
- Six3: (TS23, RNA in situ) PMID:24148613; (TS28, RNA in situ) PMID:15226823
- Stard7: (TS28, RNA in situ) PMID:15226823
- Atp2b2: (TS26, RNA in situ) PMID:10434059
- Cript: (TS28, RNA in situ) PMID:15226823
- 1810009A15Rik: (TS28, RNA in situ) PMID:15226823
- Mki67 (antigen identified by monoclonal antibody Ki 67): (TS25, immunohistochemistry) PMID:19544586; (TS27, immunohistochemistry) PMID:21576358; 2 more
- Rcvrn: (TS28, immunohistochemistry) PMID:22222602
- Aldh3b3: (TS28, RNA in situ) PMID:15226823
- Otx2: (TS23, RNA in situ) PMID:24148613; (TS28, RNA in situ) PMID:24148613
- Calb1: (TS28, immunohistochemistry) PMID:21576358; (TS28, immunohistochemistry) PMID:21771810; 2 more
- Atp6ap2: (TS28, RNA in situ) PMID:15226823
- Mzt1: (TS28, RNA in situ) PMID:15226823
- Mirlet7d: (TS24, RNA in situ) PMID:31653921
- Large1: (TS28, RNA in situ) PMID:15226823
- Plpp3 (phospholipid phosphatase 3): (TS28, RNA in situ) PMID:15226823
- Pwp1: (TS28, RNA in situ) PMID:15226823
- Nlk: (TS28, RNA in situ) PMID:15226823
- Rhbdd2 (rhomboid domain containing 2): (TS28, immunohistochemistry) PMID:23386608
- H3f3a: (TS28, RNA in situ) PMID:15226823
- Rax (retina and anterior neural fold homeobox): (TS23, RNA in situ) PMID:24148613; (TS23, immunohistochemistry) PMID:25986607
- Ncor2: (TS28, RNA in situ) PMID:15226823
- Six6: (TS23, RNA in situ) PMID:24148613; (TS28, RNA in situ) PMID:15226823
- Nav3: (TS28, RNA in situ) PMID:15226823
- Gm31501 (predicted gene, 31501): (TS23, RNA in situ) PMID:31286854
- Ncor1: (TS28, RNA in situ) PMID:15226823
- Rufy3 (RUN and FYVE domain containing 3): (TS28, RNA in situ) PMID:15226823
- Laptm4b: (TS28, RNA in situ) PMID:15226823
- Pou4f3: (TS23, RNA in situ) PMID:31286854; (TS24, immunohistochemistry) PMID:30179675
- Hif1a: (TS28, RNA in situ) PMID:15226823
- Traip: (TS28, RNA in situ) PMID:15226823
- Barhl2: (TS25, immunohistochemistry) PMID:14998930
- Slco4a1: (TS28, RNA in situ) PMID:15226823
- Riok2: (TS28, RNA in situ) PMID:15226823
- Isl1: (TS25, immunohistochemistry) PMID:10864955
- Mast1: (TS28, RNA in situ) PMID:15226823
- Mgarp (mitochondria localized glutamic acid rich protein): (TS28, RNA in situ) PMID:15226823
- Zdhhc2 (zinc finger, DHHC domain containing 2): (TS28, RNA in situ) PMID:15226823
- Mirc35hg: (TS27, knock-in reporter) PMID:23341629
- St8sia2: (TS27, RNA in situ) PMID:9231707
- Arhgap31: (TS28, RNA in situ) PMID:15226823
- Pdcd1: (TS27, immunohistochemistry) PMID:19420345
- Lrrc41: (TS28, RNA in situ) PMID:15226823
- Pdxk (pyridoxal (pyridoxine, vitamin B6) kinase): (TS28, RNA in situ) PMID:15226823
